Organism: Mus musculus
Source: miEAA, NPInter mature

microRNAs (12):
mmu-miR-186-3p mmu-miR-188-3p mmu-miR-200b-3p mmu-miR-200c-3p mmu-miR-25-3p mmu-miR-32-5p mmu-miR-363-3p mmu-miR-367-3p mmu-miR-429-3p mmu-miR-7061-3p mmu-miR-92a-3p mmu-miR-92b-3p

microRNA set: Cux1
